# asymmetric synapse (GO:0032279)

Organism: Mus musculus
Source: miEAA, GO Annotations indirect mature

microRNAs (74):
mmu-let-7b-5p mmu-miR-1192 mmu-miR-1195 mmu-miR-128-3p mmu-miR-130a-3p mmu-miR-130b-3p mmu-miR-136-5p mmu-miR-139-5p mmu-miR-148a-3p mmu-miR-148b-3p mmu-miR-149-5p mmu-miR-152-3p mmu-miR-15a-5p mmu-miR-181a-5p mmu-miR-1843a-5p mmu-miR-1843b-5p mmu-miR-1894-3p mmu-miR-190a-5p mmu-miR-19a-3p mmu-miR-19b-3p mmu-miR-223-3p mmu-miR-24-3p mmu-miR-26a-5p mmu-miR-297a-5p mmu-miR-301a-3p
mmu-miR-301b-3p mmu-miR-3082-5p mmu-miR-3089-5p mmu-miR-30e-5p mmu-miR-3108-5p mmu-miR-324-3p mmu-miR-329-3p mmu-miR-340-5p mmu-miR-342-3p mmu-miR-343 mmu-miR-3470b mmu-miR-3473c mmu-miR-34b-5p mmu-miR-362-3p mmu-miR-362-5p mmu-miR-377-3p mmu-miR-382-5p mmu-miR-425-5p mmu-miR-451a mmu-miR-466d-5p mmu-miR-466f-3p mmu-miR-466i-3p mmu-miR-466i-5p mmu-miR-466k mmu-miR-466l-5p
mmu-miR-466m-3p mmu-miR-466n-5p mmu-miR-466o-3p mmu-miR-466q mmu-miR-467f mmu-miR-495-3p mmu-miR-5135 mmu-miR-539-5p mmu-miR-541-5p mmu-miR-574-5p mmu-miR-592-5p mmu-miR-665-3p mmu-miR-669c-3p mmu-miR-669n mmu-miR-672-3p mmu-miR-7018-3p mmu-miR-7023-3p mmu-miR-7068-3p mmu-miR-758-3p mmu-miR-759 mmu-miR-764-3p mmu-miR-7b-5p mmu-miR-804 mmu-miR-9-5p
